Thalidomide Embryopathy Syndrome
Homo sapiens, Harmonizome dataset DisGeNET Gene-Disease Associations

Link: https://www.disgenet.org/browser/0/1/0/C0432365
Set type: disease
Association: gene-disease associations curated from genetic association studies
Measurement: genetic association by data aggregation from genome-wide association and other genetic association studies

Genes (7):
- NOS2 (nitric oxide synthase 2)
- BCOR (BCL6 corepressor)
- TP73 (tumor protein p73)
- CRBN (cereblon)
- NOS3 (nitric oxide synthase 3)
- SALL4 (spalt like transcription factor 4)
- IGF2 (insulin like growth factor 2)
